Compound: SB-686709-A
Species: Homo sapiens
Database: DSigDB
Evidence: kinase inhibitor profiling, GSK panel

Targets (2):
- GSK3A (glycogen synthase kinase 3 alpha): 14.66% of control activity at 0.1uM; 10.1% of control activity at 1uM
- GSK3B (glycogen synthase kinase 3 beta): 11.31% of control activity at 1uM
